Relations of Homo sapiens NBPF26 in curated interaction databases, through Pathway Commons

NBPF26 interacts with APEX1 (BioGRID) [PMID 28986522]; ESR1 (IntAct/BioGRID) [PMID 31527615]; KDM1A (BioGRID) [PMID 32296183]; TGOLN2 (BioGRID) [PMID 35696571]; TRIM25 (BioGRID) [PMID 29117863].